RUNX1 (RUNX family transcription factor 1) (part 5 of 9)
Homo sapiens, UniBind robust binding sites

Method: ChIP-seq peaks with a well-placed motif match, within 1000 bases of a transcription start site; from most of the collection's experiments

Genes with a site, most supported first, continued:
ENSG00000289581, RNF2, IVNS1ABP, ENSG00000273004, PTGS2, ENSG00000273129, ZBTB41, ENSG00000290127, ENSG00000233410, KIF14, AC092800.1, UBE2T, ENSG00000228288, AC098934.4, ADIPOR1, TMEM183A, SNRPE, NUCKS1, AC119673.1, IKBKE, YOD1, CR1L, CD46P1, CD46, SYT14,
ENSG00000203706, KCNH1, ENSG00000234233, ENSG00000288738, NEK2-DT, ENSG00000237980, BATF3, GPATCH2, SPATA17, RRP15, TGFB2, IARS2, ENSG00000231529, HLX, ENSG00000289142, CAPN2, CNIH4, ENSG00000272562, ENSG00000275406, LOC124904530, ENSG00000288674, LOC105373289, ARF1, OBSCN-AS1, TMEM78,
PGBD5, LOC124904544, DISC1, PCNX2, ENSG00000251508, MAP3K21, IRF2BP2, RNY4P16, LINC02971, NID1, RNU6-725P, DRC8, ENSG00000272195, SCCPDH, ENSG00000235386, RNA5SP82, OR11L1, ZNF672, ZMYND11, ENSG00000234170, LOC105376350, PFKP, PITRM1, ENSG00000233117, AKR1E2,
ENSG00000291045, FBH1, ANKRD16, CELF2, PROSER2-AS1, PHYH, NMT2, MINDY3, ENSG00000279819, PRTFDC1, ENSG00000285859, LRRC37A6P, SVIL-AS1, LOC105376473, MTPAP, LOC105376479, ITGB1, CCNY, MIR4683, ENSG00000287528, ENSG00000259869, ZNF239, LINC02658, MAPK8, AC060234.3,
CISD1, BICC1, CDK1, RHOBTB1, LOC107984236, ADO, RUFY2, DNA2, STOX1, LOC101928994, TACR2, NEUROG3, LOC101929021, FAM241B, MIR7152, SNX19P4, ANXA7, BMS1P4-AGAP5, GLUD1P3, BMS1P4, ENSG00000290737, AC063962.1, VDAC2, ZNF503, ZNF503-AS2,
ENSG00000225652, AL583852.1, GHITM, NUTM2A-AS1, LINC00863, MINPP1, ENSG00000286445, AL138767.1, RPP30, PCGF5, CPEB3, MARCHF5, EXOC6, PAWRP1, SORBS1, ALDH18A1, AL136181.1, TM9SF3, LCOR, ENSG00000231398, ARHGAP19, ARHGAP19-SLIT1, PGAM1, MARVELD1, ENSG00000257582,
DNMBP, CHUK, ENSG00000227492, OLMALINC, ENSG00000289301, MRPL43, PDZD7, TLX1, TLX1NB, FGF8, NPM3, HPS6, NOLC1, CUEDC2, ENSG00000273485, ENSG00000289972, LOC105378482, AL136368.1, ADRA2A, ACSL5, AL139120.1, ADRB1, ATRNL1, FAM204A, LINC00867,
NANOS1, DENND10, BAG3, NSMCE4A, TACC2, FAM24B, C10orf88B, FAM53B, FANK1, GLRX3, AL592071.1, PGGHG, CTSD, AC068580.1, ENSG00000250644, PRR33, KCNQ1OT1, NAP1L4, OSBPL5, ENSG00000224555, TRIM34, OR52U1P, FHIP1B, CNGA4, TRIM3,
TPP1, MRPL17, ZNF215, EIF3F, LMO1, DENND2B, AKIP1, LINC00958, BMAL1, ENSG00000290083, C11orf58, NAV2, ENSG00000270607, FANCF, ENSG00000271332, ENSG00000281880, ENSG00000285283, RCN1, ENSG00000276530, EIF3M, SLC1A2-AS1, COMMD9, LRRC4C, HSD17B12, ALX4,
TSPAN18-AS1, CRY2, NUP160, APLNR, UBE2L6, YPEL4, ZFP91, ENSG00000255073, FAM111A-DT, LOC100422399, RN7SKP192, OR10Y1P, MS4A5, TMEM109, TMEM109-DT, CD5, TMEM258, FEN1, MIR611, BEST1, AP003064.1, AHNAK, ENSG00000256847, PLAAT3, OTUB1,
AP005273.2, ATG2A, MRPL49, FAU, ENSG00000290057, ENSG00000279243, AP000769.6, MAP3K11, OVOL1-AS1, MUS81, EFEMP2, CD248, RBM4, MIR6860, KDM2A, PPP1CA, PITPNM1, KMT5B, ENSG00000279459, DHCR7-DT, ENSG00000214534, IL18BP, LAMTOR1, ENSG00000238048, PDE2A-AS1,
DNAJB13, NEU3, ENSG00000255136, TPBGL, ENSG00000279117, RPS3, SNORD15A, SERPINH1, DGAT2, DGAT2-DT, USP35, KCTD21, FAM181B, DLG2, LOC124902727, VSTM5, MRE11, ANKRD49, YAP1, YAP1-DT, ENSG00000270868, LOC102723838, ENSG00000255469, AASDHPPT, KBTBD3,
RAB39A, ENSG00000290078, FDX1, LOC100132078, TIMM8B, SDHD, ENSG00000255292, PTS, ZW10, BUD13, BUD13-DT, APOA5, SIK3, AP000936.1, SIDT2, CD3E, ATP5MG, AP001267.1, ENSG00000285827, ENSG00000255239, SLC37A4, VPS11, LOC124902769, HMBS, HINFP,
NECTIN1, TLCD5, GRIK4, SORL1, UBASH3B, JHY, CLMP, OR8F1P, OR8B6P, TIRAP, MIR8052, VPS26B, NCAPD3, KDM5A, FBXL14, PARP11, PLEKHG6, GPR162, U47924.3, ATN1, EMG1, PHB2, ENSG00000290146, LPCAT3, CD163,
NECAP1, ENSG00000279865, LINC02449, CLEC2B, KLRF2, LINC02470, LINC02366, CDKN1B, EMP1, LMO3, PDE3A, RECQL, GOLT1B, CMAS, ST8SIA1, C2CD5, ENSG00000250166, ETNK1, ETNK1-DT, INTS13, PPFIBP1, ERGIC2, DENND5B, DENND5B-AS1, ENSG00000257643,
KIF21A, ZCRB1, TMEM117, HDAC7, AC121338.1, RND1, WNT10B, SPATS2, RPL35AP29, TFCP2, SLC4A8-AS1, ENSG00000241146, ESPL1, AC079313.2, ZNF385A, NCKAP1L, OR10P1, OR10AE3P, ORMDL2, SARNP, RAB5B, ENSG00000144785, CNPY2, RBMS2, PTGES3,
ENSG00000278400, ZBTB39, NEMP1, NAB2, ENSG00000287908, MIRLET7I, LINC01465, GNS, HMGA2-AS1, LLPH, LLPH-DT, LINC02420, ENSG00000256077, DYRK2, RAP1B, ENSG00000289173, BEST3, RAB21, ATXN7L3B, AC025257.1, ENSG00000257839, PAWR, TMTC2, RLIG1, AC024909.1,
VEZT, FGD6, USP44, BLTP3B-DT, ARL1, SSH1, UNG, TCHP, GIT2, IFT81, ANAPC7, TCTN1, ATXN2, ATXN2-AS, OAS3, RBM19, AC125603.3, FBXO21, RFC5, PEBP1, CIT, GCN1, PLA2G1B, COX6A1, ENSG00000111780,
COQ5, MIR4700, ENSG00000279001, ANAPC5, ENSG00000289831, RSRC2, KNTC1, HCAR1, CCDC62, ARL6IP4, ENSG00000280097, LINC02418, AC063926.1, RAN, GOLGA3, ZNF26, ZNF891, ZNF10, ENSG00000256825, PSPC1, XPO4, SKA3, MRPL57, FGF9, ENSG00000289860,
SACS, LINC00463, CDK8, GPR12, RPL21, ENSG00000234772, ENSG00000275294, LINC00543, ENSG00000261485, POMP, ENSG00000289569, UBL3, LINC00427, ENSG00000225039, UBE2L5, ENSG00000237879, ENSG00000226968, STARD13, SUPT20H, UFM1, LINC00571, MRPS31, SLC25A15, SUGT1P3, MTRF1,
EPSTI1, TSC22D1-AS1, ZC3H13, CPB2-AS1, LRCH1, ITM2B, ENSG00000287599, CYSLTR2, RCBTB1, ARL11, FAM124A, ATP7B, ALG11, NEK5, H3P36, TBC1D4, AL354811.2, ENSG00000289878, CLDN10, DZIP1, ENSG00000234267, IPO5, STK24, ENSG00000224418, DOCK9,
UBAC2, UBAC2-AS1, PCCA, ENSG00000274605, FGF14-IT1, FGF14-AS2, BIVM, AL162497.1, ANKRD10, AL442128.2, AL139384.2, ATP11A, ENSG00000274922, ENSG00000289354, AL137002.1, DCUN1D2, SLC9D1, CDC16, TEP1, RNASE6, SUPT16H, LOC107984643, TRAV13-2, PRMT5-DT, HOMEZ,
PPP1R3E, CMTM5, ENSG00000157306, DHRS4L2, IRF9, CHMP4A, ENSG00000254692, GMPR2, NEDD8, NEDD8-MDP1, RABGGTA, AL096870.6, AL096870.8, CIDEB, LTB4R2, KHNYN, CBLN3, EGLN3, EAPP, PSMA6, DORIP1, ENSG00000258633, PRPF39, PRPF39-DT, MIS18BP1,
KLHDC2, SOS2, TMX1, FRMD6, ENSG00000258537, PTGDR, TXNDC16, GPR137C, GMFB, MIR4308, GCH1, DLGAP5, NAA30, CCDC175, AL133299.1, MNAT1, TRMT5, SLC38A6, HIF1A-AS3, ENSG00000258638, SGPP1, CHURC1-FNTB, CHURC1, ENSG00000214759, PIGH,
VTI1B, SUSD6, MED6, ENSG00000258689, MAP3K9-DT, ENSG00000252839, DNAL1, COQ6, FAM161B, SYNDIG1L, ACYP1, ZC2HC1C, TTLL5, ERG28, ENSG00000289347, TMED8, SAMD15, SPTLC2, TSHR, AL136040.2, SEL1L, GPR65, SPATA7, AL139193.1, CPSF2,
NDUFB1, LYSET, MOAP1, ENSG00000259066, OTUB2, SERPINA4, SERPINA5, DICER1-AS1, SYNE3, LINC02299, LINC02325, RN7SL523P, ENSG00000258620, RN7SKP92, LINC00523, PPP2R5C, ENSG00000259088, WDR20, CINP, TECPR2, ANKRD9, TRMT61A, ENSG00000260285, PPP1R13B, PPP1R13B-DT,
SIVA1, ENSG00000279140, PLD4, CDCA4, IGHV4-61, IGHVII-60-1, ATP10A, NSMCE3, TJP1, FAN1, KATNBL1, LPCAT4, ZNF770, CDIN1, LINC01852, RASGRP1, FSIP1, LOC105370941, BUB1B, CCDC32, RPUSD2, RMDN3, DNAJC17, ZFYVE19, ENSG00000251161,
RTF1, RPAP1, JMJD7-PLA2G4B, JMJD7, AC020659.2, EHD4, PLA2G4E-AS1, TTBK2, SERINC4, HYPK, WDR76, EIF3J-DT, PATL2, SORD2P, SORD, DUT, DUT-AS1, SLC27A2, RNU6-90P, MAPK6-DT, ENSG00000289025, ENSG00000259577, ENSG00000287500, TEX9, AC018904.2,
ADAM10, ENSG00000286897, ENSG00000240163, ANXA2, AC087612.1, ZNF609, OAZ2, CLPX, HACD3, ZWILCH, RPL4, C15orf61, IQCH-AS1, MAP2K5, MAP2K5-DT, PIAS1, ENSG00000260657, GLCE, KIF23, KIF23-AS1, UACA, THAP10, LRRC49, PKM, CELF6,
NPTN, CCDC33-AS1, SCAMP2, RPP25, ENSG00000260483, SNUPN, TMEM266, PSTPIP1, ENSG00000290666, IDH3A, LOC646938, ZFAND6, EFL1, SAXO2, RPS17, ENSG00000278013, ENSG00000284803, AP3B2, BTBD1, MIR4515, ZSCAN2, ENSG00000254779, LOC105370947, SEC11A, DET1,
ENSG00000173867, ISG20, TICRR, TTLL13, ENSG00000261147, NGRN, ENSG00000275674, SLCO3A1, ENSG00000258476, NR2F2-AS1, NR2F2, ARRDC4, IGF1R, TTC23, LRRC28, SPATA41, CHSY1, AC090164.3, POLR3K, SNRNP25, NPRL3, HBZ, NME4, METTL26, WDR90,
ENSG00000228201, STUB1, JMJD8, UNKL, MAPK8IP3, GFER, PKD1, MIR3180-5, E4F1, RNPS1, ENSG00000260778, TEDC2-AS1, HCFC1R1, THOC6, LOC124900372, LOC124903629, OR1F2P, IFT38, NLRC3, SLX4, TFAP4, PAM16, VASN, UBALD1, ENSG00000285952,
METTL22, USP7, RMI2, LOC105371083, ENSG00000262703, RSL1D1, ENSG00000263307, MIR365A, TMC7, COQ7, COQ7-DT, SYT17, CCP110, ENSG00000291073, ENSG00000258186, UQCRC2, AC092119.2, PDZD9, AC127459.1, USP31, PLK1, KATNIP, GTF3C1, ATXN2L, AC133550.3,
RABEP2, NFATC2IP, SPNS1, ENSG00000261067, LAT, SLC7A5P1, ENSG00000288632, ENSG00000281348, MAPK3, CD2BP2, ENSG00000260219, ZNF771, ENSG00000260678, PRR14, CFAP119, ENSG00000280211, HSD3B7, KAT8, AC135050.5, PYCARD-AS1, PYCARD, AC026471.1, RUSF1, RUSF1-DT, ORC6,
HDIP1, ABCC11, LOC105371240, ZNF423, SNX20, MPHOSPH10P1, ENSG00000279344, AC007336.1, ENSG00000261439, OGFOD1, NUDT21, MT2A, CFAP69P1, KIFC3, GINS3, AC009118.2, CNOT1, PDP2, CARMIL2, MIR6773, PLA2G15, SLC7A6, ZFP90, TANGO6, PDF,
CYB5B, NFAT5, MIR1538, NOB1, WWP2, COG4, SF3B3, LOC102723786, CMTR2, TAT-AS1, ENSG00000289937, FA2H, AC099508.1, LINC01227, ENSG00000260213, ENSG00000289733, LOC101928446, HSDL1, DNAAF1, WFDC1, KLHL36, MVD, SNAI3-AS1, AC138028.4, APRT,
GALNS, LOC101927793, ENSG00000256982, RPL13, ENSG00000200084, CHMP1A, SPATA33, SPATA2L, SPIRE2, TCF25, DEF8, GEMIN4, DBIL5P, PITPNA, SLC43A2, RILP, PRPF8, AC130343.2, OVCA2, AC090617.10, HIC1, METTL16, CAMKK1, ANKFY1, MINK1,
SPAG7, AC004771.4, SCIMP, PITPNM3, RNASEK-C17orf49, SLC16A13, GPS2, KCTD11, SNORA48, MPDU1, MPDU1-AS1, RNF227, CNTROB, TRAPPC1, AC129492.2, MIR4521, BORCS6, PFAS, ENSG00000289984, KRABD2, AC135178.4, SCO1, ADPRM, ZNF18, ENSG00000289910,
AC005224.1, HS3ST3B1, ZNF286A, ENSG00000255104, NCOR1, ENSG00000239203, SNHG29, ENSG00000277108, SNORD49A, PLD6, MED9, RAI1, DRC3, TOM1L2, ENSG00000280198, DRG2, ENSG00000289213, ENSG00000262074, H3P41, ALDOC, RPL23A, SNORD42B, MYO18A, NSRP1, AC104984.2,
hsa-mir-423, MIR423, MIR3184, AC004253.2, SUZ12, LRRC37B, ENSG00000264300, PSMD11, AC079336.1, AC079336.4, ENSG00000279781, CCL1, RDM1, CCL3-AS1, CCL4L2, AATF, ACACA, DUSP14, ENSG00000289110, MRPL45, SOCS7, ARHGAP23, LASP1NB, FBXL20, AC005288.1,
IKZF3, MSL1, KRT10-AS1, P3H4, KLHL11, RAB5C, ENSG00000267261, ENSG00000267658, BECN1, PSME3, MIR6781, TMEM106A, LINC00910, ENSG00000288909, DUSP3, GPATCH8, ITGB3, ENSG00000259753, HOXB-AS3, TTLL6, ENSG00000248278, ITGA3, PICART1, AC002401.4, COL1A1,
TMEM92, XYLT2, MYCBPAP, AC021491.1, CACNA1G, DGKE, C17orf67, AKAP1, AKAP1-DT, AC015813.1, MPO, ENSG00000285897, HSF5, HEATR6, ENSG00000267416, AC025048.1, CHCT1, PPM1D, LINC02875, MED13, ENSG00000289293, TANC2, AC005972.3, GH1, ERN1,
ENSG00000289957, LRRC37A3, PRKCA, ABCA5, MAP2K6, RNA5SP448, CD300H, RAB37, NHERF1, ENSG00000266036, MIR3615, NAT9, SLC38A12, FDXR, ARMC7, MYO15B, TRIM65, AC087289.2, FBF1, AANAT, SNHG16, AC015802.4, LOC105371899, ENSG00000280122, AC111182.2,
ENSG00000279572, SYNGR2, ENSG00000267737, LGALS3BP, AC100791.2, GAA, LOC124904076, RENO1, ACTG1, FAAP100, SLC25A10, CCDC57, AC132938.6, ENSG00000266445, AC124283.1, RAB40B, ENSG00000289945, USP14, AP001178.3, NDC80, METTL4, SMCHD1, LINC00667, ENSG00000264575, AP001496.2,
TWSG1, TWSG1-DT, AP001033.3, VAPA, AP005209.2, GNAL, IMPA2, AFG3L2, AP005131.2, MC5R, ANKRD20A5P, CYP4F35P, MIB1, TTC39C, B4GALT6, ENSG00000225253, CTIF, ELAC1, ENSG00000267699, MEX3C, RAB27B, NEDD4L, AC105105.1, RELCH, PIGN,
AC064801.1, KDSR, KDSR-DT, TMX3, CYB5A, AC090398.2, ZNF407-AS1, LOC107985177, ZNF516-DT, ENSG00000266256, ZNF236, ZNF236-DT, AC021594.1, ADNP2, CDC34, RNF126, AC004156.1, CFD, ARID3A, GRIN3B, AC004528.1, CNN2, POLR2E, MIDN, CIRBP-AS1,
DAZAP1, C19orf25, MBD3, ATP8B3, SPPL2B, LSM7, SGTA, THOP1, TLE5, HMG20B, PIP5K1C, PIAS4, YJU2, ENSG00000280247, ENSG00000290068, ENSG00000289543, RFX2, ALKBH7, KHSRP, TNFSF14, VAV1, ENSG00000267852, ENSG00000268614, MAP2K7, AC010336.1,
SNAPC2, CCL25, ENSG00000167774, RPS28, NDUFA7, ZNF426, ZNF426-DT, LOC124900430, PIN1, PIN1-DT, ANGPTL6, MRPL4, ATG4D, RNU7-140P, CARM1, TMEM205, ZNF823, ZNF440, ZNF763, ZNF844, ZNF20, ENSG00000213297, ZNF625, ZNF44, PRDX2,
THSD8, RNASEH2A, MAST1, DNASE2, AC020934.2, SYCE2, MIR5695, PODNL1, ENSG00000141858, DDX39A, NDUFB7, BRD4, HSH2D, FAM32A, AP1M1, AC020911.3, EPS15L1, CHERP, AC008764.6, SLC35E1, ENSG00000279748, USE1, OCEL1, BABAM1, ENSG00000269307,
PLVAP, CCDC194, SLC27A1, IFI30, LSM4, MIR3189, ISYNA1, TMEM59L, KLHL26, CRTC1, GATAD2A, GMIP, ATP13A1, ZNF431, ZNF730, ENSG00000269107, ENSG00000283201, AC092329.4, AC092279.1, UQCRFS1, UQCRFS1-DT, ANKRD27, CEP89, FAAP24, AC010504.1,
PDCD2L, FXYD3, LSR, FFAR1, ETV2, LIN37, ALKBH6, ENSG00000248101, LOC101927572, ZFP14, ZFP82, ZNF382, ZNF461, ZNF790-AS1, ZNF420, AC010632.1, ZNF585B, ZNF781, AC005625.1, HNRNPL, ZFP36, MIR4530, TTC9B, C19orf47, SERTAD3,
AC243960.1, ERFL, ATP1A3, ENSG00000285505, ERF, ENSG00000268643, ZNF45, ZNF223, APOC1P1, ZNF296, TRAPPC6A, BLOC1S3, FBXO46, ENSG00000267395, PPP5C, PNMA8C, STRN4, FKRP, AP2S1, ARHGAP35, BBC3, C5AR1, KPTN, ENSG00000268061, NOP53,
SELENOW, AC011466.1, SYNGR4, TMEM143, PPFIA3, PNKP, AC008655.2, ENSG00000268849, ENSG00000290859, ENSG00000268889, SIGLEC10, ENSG00000269580, FPR1, ZNF615, ZNF836, ENSG00000267827, AC010320.1, ZNF880, ZNF808, ZNF320, ZNF816, ZNF816-ZNF321P, ZNF845, ENSG00000249189, ENSG00000288742,
ENSG00000213016, LILRP2, NCR1, NLRP7, RDH13, LOC124904795, BRSK1, SHISA7, ZNF580, CCDC106, ZNF444, ZIM2-AS1, ZNF530, ZNF134, ZNF551, ENSG00000269026, ZNF776, A1BG-AS1, ZNF324, ENSG00000289136, AC092617.1, KIDINS220, AC093904.1, ASAP2, IAH1,
KLF11, RRM2, SLC66A3, GREB1, LPIN1, MIR3681HG, DDX1, MYCNOS, RN7SKP168, SMC6, GEN1, LDAH, ENSG00000224220, CIMIP2C, MAPRE3, KHK, PREB, ZNF513, TRMT61B, WDR43, LCLAT1, YIPF4, FEZ2, STRN, LINC03063,
CDC42EP3, PIRAT1, ENSG00000271443, GALM, EML4, EML4-AS1, HAAO, ENSG00000288886, PPM1B, ENSG00000273106, ENSG00000285542, EPCAM, STON1, NRXN1, PPP4R3B, BCL11A, PAPOLG, REL, REL-DT, LINC02576, C1D, APLF, GFPT1, AC016700.3, PCYOX1,
NAGK, AC007881.3, ZNF638, AC012366.1, ALMS1, ENSG00000285068, DGUOK, RTKN, LOC102724497, HK2, LINC01291, POLE4, ENSG00000200488, ST6GALNAC2P1, AC106874.1, DNAH6, RETSAT, ELMOD3, SH2D6, POLR1A, PTCD3, CHMP3, ZNF514, ZNF2, ENSG00000289685,
NCAPH, NEURL3, ANKRD39, REV1, LONRF2, AC108058.1, FHL2, GCC2, SEPTIN10, SOWAHC, NPHP1, ANAPC1, MERTK, TMEM87B, AC093675.1, FBLN7, AMANZI, SLC35F5, TMEM177, TSN, BIN1, MAP3K2, MAP3K2-DT, MIR4783, MYO7B,
POLR2D, RAB6C, RAB6C-AS1, ENSG00000226886, GPR39, TEX41, AC105402.4, LOC105373682, CACNB4, GPD2, ACVR1C, ACVR1, DAPL1, TANC1, COBLL1, AC019197.1, TTC21B, XIRP2, METTL5, AC016737.2, ENSG00000280414, GPR155, ENSG00000226853, CHRNA1, HOXD8,
AGPS, AGPS-DT, ITPRID2, ENSG00000260742, FSIP2, ENSG00000226747, OSGEPL1, OSGEPL1-AS1, AC006460.1, STAT4, C2orf66, ENSG00000225979, COQ10B, MOB4, MARS2, FTCDNL1, SPATS2L, ENSG00000284084, ENSG00000290905, CLK1, FZD7, AC069148.1, ENSG00000227946, INO80D, IDH1,
IDH1-AS1, IKZF2, AC079610.1, FN1, ENSG00000230695, XRCC5, RUFY4, ARPC2, CRYBA2, MIR3131, RETREG2, DNPEP, DNPEP-AS1, CHPF, TMEM198, OBSL1, ACSL3, SCG2, MRPL44, FAM124B, IRS1, AC010735.2, AGFG1, MIR5703, SP100,
CAB39, RNU6-268P, GCSIR, EFHD1, RNU6-107P, DRC11, COPS8, COPS8-DT, LRRFIP1, LOC124900521, SCLY, ESPNL, HES6, MIR4441, COPS9, CAPN10, CAPN10-DT, AGXT, MTERF4, ENSG00000289253, STK25, ENSG00000289555, ING5, ENSG00000235151, ENSG00000233806,
AL034548.1, RBCK1, PSMF1, AL110114.1, FKBP1A, ENSG00000274322, MIR6869, SIRPG, OXT, UBOX5-AS1, ADISSP, RNF24, AL133396.2, ENSG00000252096, RPS18P1, GPCPD1, CHGB, PLCB4, LAMP5, SNAP25, SNAP25-AS1, SPTLC3, TASP1, KAT14, PET117,
DZANK1, POLR3F, LINC00237, KIZ, THBD, HM13-AS1, BCL2L1, PDRG1, XKR7, COMMD7, ENSG00000285382, MAP1LC3A, MMP24, UQCC1, GDF5, CEP250, CPNE1, RBM12, PHF20, TGIF2, NDRG3, DSN1, SLC32A1, ENSG00000199691, PLCG1-AS1,
CHD6, RNU6-1251P, TTPAL, YWHAB, AL008725.1, TOMM34, RNU6ATAC38P, DNTTIP1, WFDC3, ZNF334, SLC9A8, RNF114, LINC01271, RIPOR3-AS1, BCAS4, NFATC2, ENSG00000235415, ENSG00000236352, ENSG00000130703, SLCO4A1, GID8, PPDPF, LIME1, TPD52L2, ENSG00000290226,
MIR647, MIR1914, HSPA13, USP25, MIR155HG, AP001596.1, RWDD2B, TIAM1, TIAM1-AS1, IFNAR2, IFNAR2-IL10RB, ENSG00000249209, ENSG00000223741, VPS26C, AP001412.1, GET1-SH3BGR, LCA5L, SH3BGR, MX1, C2CD2, RNA5SP492, NDUFV3, LRRC3, LRRC3-DT, UBE2G2,
ENSG00000236519, ENSG00000289009, COL18A1, PCBP3, COL6A1, CECR2, PEX26, AC016027.1, ENSG00000288683, DGCR2, AC004471.1, ESS2, CLDN5, TXNRD2, TANGO2, DGCR8, AC006547.2, ZNF74, PPM1F, IGLV4-69, IGLV6-57, IGLV1-47, PRAME, PRAME-AS, IGLV2-8,
MIR650, SGSM1, AL022324.3, GRK3, GRK3-AS1, SEZ6L, LOC105372971, ASPHD2, TFIP11, TFIP11-DT, ENSG00000289489, ENSG00000227838, MIR3199-1, ZNRF3-AS1, ENSG00000289888, ENSG00000249590, PRR14L, SLC5A4, LINC01399, HMOX1, MCM5, APOL6, Z95114.4, APOL3, APOL2,
Z82215.1, FOXRED2, CSF2RB, PDXP-DT, PDXP, ENSG00000100101, NOL12, TRIOBP, MIR658, EIF3L, PICK1, PLA2G6, MAFF, KCNJ4, TOMM22, ENSG00000228274, APOBEC3C, ENSG00000284554, APOBEC3D, TAB1, MIEF1, TMA7B, TOB2, ENSG00000289841, PMM1,
DESI1, XRCC6, NDUFA6, NDUFA6-DT, SERHL2, CYB5R3, ARFGAP3, MCAT, EFCAB6, EFCAB6-DT, PNPLA3, SAMM50, ATXN10, GTSE1-DT, LINC02925, MIR6821, ENSG00000273137, CR559946.1, SCO2, CHKB, CHKB-DT, EDEM1, AC026202.2, AC026202.3, CPNE9,
FANCD2, ENSG00000291078, TSEN2, MKRN2, SNORA7A, NUP210, NR2C2, FGD5-AS1, SH3BP5, AC090945.1, RFTN1, TBC1D5, LOC105376975, KAT2B, THRB, ENSG00000228791, NEK10, AC099535.2, GPD1L, CMTM8, AC097639.1, CCR4, CRTAP, ARPP21, ENSG00000290046,
MYD88, XYLB, ENSG00000289279, ZNF621, VIPR1, HIGD1A, ENSG00000280571, ZNF445, SACM1L, ENSG00000230530, FYCO1, CCR5AS, LRRC2, PTPN23, PTPN23-DT, TREX1, SLC26A6, IMPDH2, AC137630.3, BSN, BSN-DT, APEH, AMIGO3, IP6K1, TRAIP,
MON1A, MIR5787, LINC03143, HYAL3, NAA80, TUSC2, HEMK1, TEX264, LOC124906237, ACY1, AC097637.3, TWF2, PPM1M, STAB1, UQCC5, STIMATE, STIMATE-MUSTN1, AC097358.2, APPL1, HESX1, FLNB, ABHD6, PDHB, ACOX2, THOC7,
KBTBD8, AC020655.1, MITF, PPP4R2, ZNF717, EPHA6, LOC124909397, ARL6, CPOX, TBC1D23, AC129803.1, ENSG00000243495, TRMT10C, RPL24, IFT57, CIP2A, DZIP3, CD96, ABHD10, GCSAM, TBILA, SIDT1, DRD3, B4GALT4, POGLUT1,
COX17, NDUFB4, AC072026.2, HCLS1, GOLGB1, ENSG00000288868, CSTA, KPNA1, LOC107984000, UMPS, ENSG00000288713, ENSG00000229048, SNX4, SLC41A3-AS1, LOC105374088, ZXDC, CHCHD6, PRR23E, AC112482.2, PODXL2, ENSG00000285600, MGLL, SEC61A1, EEFSEC, ACAD9,
TMCC1-DT, NUDT16-DT, NUDT16, MRPL3, LOC105374114, AMOTL2, STAG1, STAG1-DT, SLC35G2, NCK1, NCK1-DT, NME9, RASA2-IT1, ATP1B3, ENSG00000279147, GK5, PLOD2, SELENOT, LOC124909446, P2RY1, ENSG00000242925, PLCH1, MISO1, LINC02029, VEPH1,
MLF1, MLF1-DT, LXN, IQCJ-SCHIP1, IL12A, IL12A-AS1, C3orf80, TRIM59, TRIM59-IFT80, ZBBX, LRRC77P, RPL21P43, MECOM, MYNN, PLD1, ENSG00000224611, NCEH1, AC108667.2, PEX5L, ENSG00000276690, KLHL6, YEATS2, PARL, ENSG00000283765, DVL3,
PSMD2, EHHADH, MIR5588, MAP3K13, RFC4, RTP4, ENSG00000229155, LSG1, LINC01972, LINC01968, PPP1R2, ENSG00000260261, RNU7-18P, NAA50P2, BDH1, LMLN, ENSG00000226435, ENSG00000291192, ATP5ME, MYL5, TMEM175, DGKQ, IDUA, SPON2, FAM53A,
LETM1, NICOL1, HTT-AS, LRPAP1, TMEM128, ENSG00000289032, JAKMIP1-DT, MRFAP1, ENSG00000287331, ABLIM2, TRMT44, GPR78, ZNF518B, ENSG00000287154, HS3ST1, KLF17P2, MED28, MED28-DT, STIM2-AS1, TBC1D1, LIAS, RPL9, UGDH-AS1, LINC00682, BEND4,
ENSG00000260519, LNX1, PPAT, ENSG00000280285, NOA1, PPBPP1, MTHFD2L, AC093677.2, AREG, ODAPH, PPEF2, ENSG00000249307, RPSAP39, HNRNPDL, ENOPH1, ENSG00000274154, RNU6-112P, NAP1L5, SNCA, PDLIM5, UNC5C, ENSG00000271474, STPG2, TSPAN5, CISD2,
CENPE, HADH, ANK2, ANKRD50, SCLT1, C4orf33, SLC7A11, SCOC, ENSG00000196951, RNF150, IL15, USP38, USP38-DT, SMARCA5, LSM6, SLC10A7, ENSG00000288998, ARHGAP10, GATB, MND1, ENSG00000250910, MAP9, LOC105377503, GUCY1B1, PPID,
NAF1, KLHL2, LINC02174, ENSG00000290017, ENSG00000288728, MARK2P4, TRAPPC11, RWDD4, STOX2, LINC02363, AC099343.2, SLC25A4, ENSG00000225138, BRD9, TRIP13, ENSG00000271119, ENSG00000291055, ENSG00000288549, AC010634.1, UBE2QL1, ENSG00000248537, AC092336.1, RETREG1, AC022113.1, MYO10,
TTC23L, TTC23L-AS1, SLC1A3, NUP155, ENSG00000249888, PAIP1, NNT, ENSG00000248092, FST, SNX18, ENSG00000240535, MTREX, DHX29, PLPP1, ENSG00000288936, ZSWIM6, ADAMTS6, ERBIN, AC010280.1, AC093523.1, BDP1, ENSG00000253536, MCCC2, FCHO2, ENSG00000272081,
ANKRD31, S100Z, JMY, ATG10, RPL5P16, VCAN, ENSG00000245526, ARRDC3-AS1, ARSK, SKIC3, GPR150, GLRX, RGMB, CHD1, LOC100289230, STARD4, STARD4-AS1, EPB41L4A-DT, REEP5, DCP2, YTHDC2, SEMA6A, SEMA6A-AS2, SNX2, GRAMD2B,
PRRC1, LYRM7, CSF2, SLC22A5, MIR3936HG, KIF3A, SHROOM1, GDF9, UQCRQ, AFF4, AFF4-DT, DDX46, DCANP1, EGR1, CTNNA1, CTNNA1-AS1, SPATA24, LOC124900193, ENSG00000254363, HBEGF, SRA1, TMCO6, VTRNA1-2, TAF7, ENSG00000288095,
HDAC3, SPRY4, PPP2R2B, ADRB2, SH3TC2, MIR584, SH3TC2-DT, ENSG00000275871, MIR143, CSNK1A1, TCOF1, MYOZ3, ENSG00000250309, CCDC69, GLRA1, SAP30L, SAP30L-AS1, FAXDC2, SOX30, C5orf52, ENSG00000279204, NUDCD2, AC008662.1, ENSG00000253269, KRT18P41,
FBXW11, ENSG00000288799, ENSG00000288737, CDHR2, DOK3, B4GALT7, PHYKPL, AC008659.1, RUFY1, MAML1, SQSTM1, TBC1D9B, RNF130, MAPK9, MAPK9-DT, ENSG00000233937, TUBB2A, ENSG00000270504, CDYL-AS1, TXNDC5, EEF1E1, LOC105374910, ENSG00000265818, ENSG00000183674, ENSG00000229401,
ENSG00000290062, TMEM170B, AL008729.2, MCUR1, ENSG00000285639, ENSG00000271888, ENSG00000286631, RNF144B, AL512380.2, MRS2, RIPOR2, ENSG00000234816, H2BC3, H1-4, BTN3A2, ENSG00000290009, H2BC16P, H3C11, H3C12, ENSG00000176933, ZSCAN12, ENSG00000225173, ENSG00000224157, AL645939.5, POLR1H,
POLR1HASP, PPP1R10, ABHD16A, MPIG6B, VARS1, SNORD48, SNHG32, SKIC2, NELFE, WHR1, DXO, PRRT1, PPT2, PPT2-EGFL8, LOC100507547, ENSG00000285085, TAP2, ENSG00000250264, RNY4P10, HSD17B8, B3GALT4, SYNGAP1, CDKN1A, DINOL, BTBD9,
MOCS1, TUBBP9, RNU6-643P, FRS3, USP49, RRP36, CUL7, CUL9, ABCC10, YIPF3, GTPBP2, SLC35B2, PAQR8, OGFRL1, KCNQ5, ENSG00000285844, ENSG00000290002, CD109, CD109-AS1, SENP6, IRAK1BP1, SH3BGRL2, ELOVL4, LOC124901351, RPL35AP18,
DOP1A, SNX14, ENSG00000213204, CFAP206, LYRM2, EPHA7, MANEA, MANEA-DT, KLHL32, COQ3, LIN28B, LIN28B-AS1, ENSG00000290011, ENSG00000233511, FIG4, AK9, SLC22A16, TUBE1, FAM229B, TSPYL4, ZUP1, ASF1A, MCM9, AL137009.1, FAM184A,
AL078600.1, SERINC1, PKIB, ENSG00000279114, NKAIN2, HEY2, THEMIS, SAMD3, EPB41L2, MIR548H5, RPS12, MAP7, LOC124900217, HECA, ENSG00000232618, FBXO30, EPM2A-DT, ADGB-DT, PPIL4, KATNA1, ULBP2, ULBP1, SYNE1, MTRF1L, IPCEF1,
SNX9, EZR, RSPH3, TAGAP-AS1, TAGAP, LPAL2, MAP3K4, MAP3K4-AS1, PACRG, PRKN, AL627443.3, RPS6KA2-IT1, MIR3939, ERMARD, DYNLT2, LINC03014, LINC03015, SUN1, INTS1, MAFK, ELFN1, ELFN1-AS1, MAD1L1, CARD11, AP5Z1,
RNF216P1, MIR589, FBXL18, AIMP2, PMS2, USP42, INTS15, MIOS, ENSG00000272894, ICA1, ENSG00000229970, ENSG00000244239, PHF14, TMEM106B, RAPGEF5, CCDC126, CYCS, ENSG00000288962, NFE2L3, HOXA4, HOXA5, HOXA-AS3, HOXA10, ENSG00000277966, SCRN1,
AC007036.2, RP9P, ENSG00000228015, ENSG00000287249, DPY19L1, STARD3NL, TRGV4, TRGV1, RALA, AC004837.4, BLVRA, POLR2J4, ENSG00000273432, ENSG00000290872, YKT6, DDX56, OGDH, ENSG00000290107, SEPTIN7P2, ENSG00000291208, TNS3, ZNF107, ERV3-1, ASL, ENSG00000232546,
TYW1, BAZ1B, BUD23, DNAJC30, METTL27, ENSG00000277072, ENSG00000289346, ENSG00000290833, RHBDD2, GSAP, ENSG00000273341, RSBN1L, APTR, CD36, ABCB1, LRRD1, GATAD1, TMBIM7P, AC003092.1, PPP1R9A, PON1, ENSG00000231170, SMURF1, ARPC1B, TRIM4,
ZKSCAN1, COPS6, TAF6, CNPY4, MIR4658, PMS2P1, ENSG00000272752, ENSG00000290682, TSC22D4, TRIP6, MIR6875, SRRT, FBXL13, ARMC10, RELN, SRPK2, CCDC71L, PRKAR2B, IMMP2L, SMIM30, ENSG00000289630, CAV2-DT, ST7-OT4, ST7-AS1, ENSG00000273596,
ENSG00000277583, ENSG00000288635, NDUFA5, ENSG00000289434, METTL2B, AHCYL2, STRIP2, KLHDC10, MKLN1-AS, PODXL, EXOC4, BPGM, WDR91, ENSG00000289600, ZC3HAV1, UBN2, KDM7A, KDM7A-DT, RNU1-58P, BRAF, SSBP1, WEE2-AS1, TRBV6-5, TRBV12-3, TRBV12-4,
TRBV12-5, TRBV15, TRBVB, ZYX, FAM131B-AS2, CNTNAP2, EZH2, ZNF425, ZNF783, ZNF775, GBX1, ASB10, XRCC2, ACTR3B, ENSG00000289146, RBM33, RBM33-DT, AC009403.2, LOC389602, LOC105375614, NCAPG2, DYNC2I1, VIPR2, AC026950.2, AGPAT5,
ENSG00000249898, ENSG00000291048, ERI1, PPP1R3B, ENSG00000248538, SOX7-AS1, XKR6, FDFT1, AC069185.1, CTSB, ENSG00000245281, LZTS1, LINC02153, POLR3D, MIR320A, SLC39A14, PPP3CC, NEFL, DPYSL2, PBK, LOC100130612, DUSP4, ENSG00000285601, DCTN6, DCTN6-DT,
WRN, PURG, ENSG00000233170, IDO1, AC007991.2, KAT6A, ENSG00000233858, PCMTD1, ENSG00000228801, RB1CC1, ENSG00000288818, ATP6V1H, RPS20, SNORD54, ENSG00000253603, CA8, ENSG00000251396, RAB2A, MTFR1, ENSG00000245910, SLCO5A1, SLCO5A1-AS1, NCOA2, TERF1, AC027018.1,
GDAP1, HNF4G, MIR5708, AC012533.1, LOC105375924, E2F5, AC011773.1, ENSG00000260493, LOC107986954, CPNE3, MMP16, ENSG00000253553, DECR1, FLJ46284, RBM12B, RBM12B-DT, RBM12B-AS1, GEM, RAD54B, ESRP1, PLEKHF2, CPQ, NIPAL2, ENSG00000253180, UBR5,
ENSG00000285982, DCSTAMP, CCN3, ENSG00000245330, MTBP, MRPL13, NTAQ1, FBXO32, TYW2, ZNF572, NSMCE2, WASHC5, RNU6-442P, ENSG00000253438, PCAT2, MIR1205, MIR1207, MIR1208, CYRIB, EFR3A, TMEM71, AC083843.2, ENSG00000289405, AC079015.1, ENSG00000280035,
LYNX1, LYNX1-SLURP2, ZFP41, ENSG00000264668, ZC3H3, RN7SKP175, AC067930.8, CYC1, ZNF251, ZNF34, AF235103.3, ZNF250, C8orf33, DOCK8-AS1, VLDLR, VLDLR-AS1, RFX3, ENSG00000232104, ENSG00000288963, JAK2, CD274, LINC02851, NFIB, PLIN2, MLLT3,
IFNA2, AL353732.1, CDKN2A, TUSC1, TZMP1, SPINK4, NOL6, SIGMAR1, GALT, ENSG00000258728, LOC730098, AL162231.2, ENSG00000261215, ATOSB, UNC13B, ENSG00000288586, CREB3, MIR6853, GBA2, RGP1, GNE, AL512604.3, EBLN3P, FBXO10, ENSG00000180071,
ENSG00000204860, ENSG00000236816, RNA5SP283, LINC01410, AL512625.3, ABHD17B, ZFAND5, ENSG00000288865, NMRK1, GCNT1, PCA3, KIF27, AL353743.2, KIF27P2, ENSG00000213711, CDK20, ENSG00000231799, ENSG00000285907, GADD45G, IARS1, ZNF484, SUSD3, MIRLET7F1, MIRLET7A1, AL161729.2,
PTCH1, PRXL2C, TMOD1, XPA, TRIM14, TGFBR1, SEC61B, ALG2, ENSG00000277465, INVS, TMEM245, HSDL2, INIP, ENSG00000271631, ZFP37, RGS3, MEGF9, RN7SL187P, NDUFA8, MORN5, RC3H2, ZBTB6, NEK6, MIR181A2HG, WDR38
